# penile disease

Organism: Xenopus tropicalis
Source: Alliance of Genome Resources disease annotations
Evidence codes: IEA electronic annotation

Pathological processes involving the PENIS or its component tissues.

Associated genes (1):
- birc2 (baculoviral IAP repeat containing 2): marker via orthology, IEA based on BIRC2 (Hsa), BIRC3 (Hsa)

Further genes annotated to more specific terms (54):
- ar (androgen receptor)
- bcl2 (B-cell CLL/lymphoma 2)
- ccl20 (C-C motif chemokine ligand 20)
- ccl20.2 (C-C motif chemokine 20 gene 2)
- ccl20a (C-C motif chemokine 20)
- ccnd1 (cyclin D1)
- ctla4 (cytotoxic T-lymphocyte associated protein 4)
- cxcl2 (C-X-C motif chemokine ligand 2)
- cyp1a1 (cytochrome P450 family 1 subfamily A member 1)
- esr2 (estrogen receptor 2)
- f13a1 (coagulation factor XIII, A1 polypeptide)
- fgf10 (fibroblast growth factor 10)
- fgf8 (fibroblast growth factor 8)
- fgfr2 (fibroblast growth factor receptor 2)
- fos (FBJ murine osteosarcoma viral oncogene homolog)
- foxp3 (forkhead box P3)
- gli3 (GLI family zinc finger 3)
- gstm1 (glutathione S-transferase mu 1)
- gstt1 (glutathione S-transferase theta 1)
- hdac2 (histone deacetylase 2)
- hoxa13 (homeobox A13)
- hoxd13 (homeobox D13)
- il10 (interleukin 10)
- il12b (interleukin 12B)
- il6 (interleukin 6)
- kctd1 (potassium channel tetramerization domain containing 1)
- LOC100485927 (toll-like receptor 2 type-2)
- LOC100486059 (uncharacterized LOC100486059)
- LOC100495962 (toll-like receptor 8)
- LOC116407943 (uncharacterized LOC116407943)
- LOC116408033 (interferon omega-1-like)
- mamld1 (mastermind like domain containing 1)
- mdm2 (MDM2 proto-oncogene)
- mid1 (midline 1)
- myd88 (myeloid differentiation primary response 88)
- pdcd1 (programmed cell death 1)
- ptges (prostaglandin E synthase)
- ptpn11 (protein tyrosine phosphatase, non-receptor type 11)
- ptpn6 (protein tyrosine phosphatase non-receptor type 6)
- serpinf1 (serpin peptidase inhibitor, clade F (alpha-2 antiplasmin, pigment epithelium derived factor), member 1)
- smad3 (SMAD family member 3)
- srd5a2 (steroid 5 alpha-reductase 2)
- tgfb1 (transforming growth factor beta 1)
- tlr2 (toll like receptor 2)
- tlr3 (toll like receptor 3)
- tlr7 (toll like receptor 7)
- tlr8 (toll like receptor 8)
- tlr9 (toll like receptor 9)
- tnf (tumor necrosis factor)
- top2a (DNA topoisomerase II alpha)
- trim67 (tripartite motif containing 67)
- trim9 (tripartite motif containing 9)
- xilr1 (Ig-like receptor 1)
- zeb1 (zinc finger E-box binding homeobox 1)

Identifier: DOID:1529
Synonyms: penile diseases; penis disease; penis diseases
Parent terms: is a male reproductive system disease
Child terms with annotated genes: hypospadias (21); anogenital venereal wart (26); Peyronie's disease (1); Penile Neoplasms (3); priapism (3)
